Organism: Candida tropicalis MYA-3404
Source: Gene Ontology annotations
Aspect: biological process
Evidence codes: IEA electronic annotation

Genes annotated directly: acts upstream of or within, IEA (16):
ASH1, CDC5, CPH1, CPH2, GLE1, HGC1, HMO1, HST7, MAC1, MCM1, SNF5, STP1, SWI1, TEC1, UME6, WOR1

Further genes annotated to more specific terms (5):
FKH2, HAT1, HAT2, HSL1, RAP1

GO term: regulation of pseudohyphal growth
Any process that modulates the frequency, rate or extent of pseudohyphal growth.
Identifier: GO:2000220
Parent terms: is a regulation of cell growth; is a regulation of growth of unicellular organism as a thread of attached cells
Regulates: regulates pseudohyphal growth
Child terms with annotated genes: negative regulation of pseudohyphal growth (5); positive regulation of pseudohyphal growth (14)
